Organism: Homo sapiens
Source: miEAA, miRBase Cluster precursor

microRNAs (2):
hsa-mir-10396a, hsa-mir-3648-2

microRNA set: chr21 8986999 8987665
